# Stem cell, Placenta

Organism: Homo sapiens
Source: CellMarker 2.0
Tissue: Placenta
Condition: normal

Marker genes (3):
- ENG (endoglin): experiment (PMID 17714779)
- NT5E (5'-nucleotidase ecto): reported as CD73; experiment (PMID 17714779)
- THY1 (Thy-1 cell surface antigen): reported as CD90; experiment (PMID 17714779)

Cell Ontology: CL:0000034
Papers: Immunosuppression by placental indoleamine 2,3-dioxygenase: a role for mesenchymal stem cells. Placenta 2007 (PMID 17714779)
